Term: chronic granulomatous disease
Species: Homo sapiens
Database: DISEASES (Jensen lab), knowledge channel; confidence from 1 to 5
Description: A phagocyte bactericidal dysfunction characterized by an inability to resist repeated infectious diseases and a tendency to develop chronic inflammation. Life-threatening recurrent fungal and bacterial infections affecting the skin, lungs, liver, lymph nodes, and bones may occur along with swollen areas of inflamed tissues known as granulomas that can be widely distributed.
Identifier: DOID:3265
Synonyms: autosomal recessive chronic granulomatous disease; Bridges-Good syndrome; CGD; chronic granulomatous diseases; congenital dysphagocytosis; Quie syndrome
Parent terms: is a phagocyte bactericidal dysfunction

Genes annotated directly (1):
- CYBC1 (cytochrome b-245 chaperone 1): confidence 4, UniProtKB-KW

Genes annotated directly: confidence 5, MedlinePlus | confidence 4, UniProtKB-KW (5):
CYBA, CYBB, NCF1, NCF2, NCF4
